ivig
Homo sapiens, Harmonizome dataset GeneRIF Biological Term Annotations

Set type: biological term
Association: gene-biological term associations from literature-supported statements describing functions of genes
Measurement: association by literature curation

Genes (31):
AGER APP CCL3L1 CCR5 CD1A CD1B CD1C CD209 CLU CNTN2 FCGR2B FCGR2C FCGR3A FCGR3B IL1B IL6 KLRD1 MMP2 MMP9 PAFAH1B1 PELI1 PTGS2 RELA S100A12 SELE
TIMP1 TIMP2 TNF TNFRSF13C TNFSF13 TNFSF13B
